Organism: Sus scrofa
Source: Gene Ontology annotations
Aspect: molecular function
Evidence codes: IEA electronic annotation

Genes annotated directly: enables, IEA (47):
A0A287A3M1, A0A5G2RJA9, CHRNA1, CHRNA10, CHRNA2, CHRNA3, CHRNA4, CHRNA5, CHRNA6, CHRNA7, CHRNA9, CHRNB1, CHRNB2, CHRNB3, CHRND, CHRNG, GABRA1, GABRA2, GABRA3, GABRA4, GABRA5, GABRA6, GABRB1, GABRB2, GABRB3,
GABRD, GABRE, GABRG1, GABRG2, GABRG3, GABRP, GABRQ, GABRR1, GABRR2, GABRR3, GLRA1, GLRA2, GLRA3, GLRB, HTR3A, HTR3B, HTR3C, LOC100156142, LOC100512810, LOC100525376, TRPV1, ZACN

Further genes annotated to more specific terms (23):
GRID1 GRIA3 GRIK5 P2RX3 GRIA2 GRIN2C P2RX2 P2RX6 GRIN3B GRIK2 GRIA1 P2RX5 P2RX7 P2RX1 GRIA4 GRID2 GRIN2B GRIK3 GRIN3A P2RX4 GRIN1 GRIN2A GRIN2D

GO term: extracellular ligand-gated monoatomic ion channel activity
Enables the transmembrane transfer of an ion by a channel that opens when a specific extracellular ligand has been bound by the channel complex or one of its constituent parts.
Identifier: GO:0005230
Parent terms: is a ligand-gated monoatomic ion channel activity
Child terms with annotated genes: excitatory extracellular ligand-gated monoatomic ion channel activity (28); inhibitory extracellular ligand-gated monoatomic ion channel activity (5); transmitter-gated monoatomic ion channel activity (56)
